USB1 (Saccharomyces cerevisiae): relations recorded in curated interaction databases

USB1 interacts with CCR4 (BioGRID) [PMID 29158339]; CWC22 (IntAct) [PMID 16554755]; IMD3 (IntAct) [PMID 16429126]; PRP19 (IntAct/BioGRID) [PMID 14690591, 16429126, 16554755, 18719252]; SSA1 (IntAct) [PMID 19536198]; SSA2 (IntAct) [PMID 19536198].